# positive regulation of locomotion

Organism: Danio rerio
Source: Gene Ontology annotations
Aspect: biological process
Evidence codes: ISS sequence or structural similarity

Any process that activates or increases the frequency, rate or extent of locomotion of a cell or organism.

Genes annotated directly (1):
- popdc1 (popeye domain cAMP effector 1): involved in, ISS

Further genes annotated to more specific terms (83):
abl1, adam8b, akt3b, apela, arhgef39, asap1a, asap1b, c3a.1, ccdc25, ccl33.3, ccl39.2, ccn1, ccn1l2, cfap20, csf1ra, csf1rb, dock8, dscamb, egfl6, elp5, elp6, f3b, fgf1a, fgf3, fgf8a,
flt4, gata3, gnb1a, il16, il6r, kdr, kdrl, kita, kitb, lta, ltb4r2a, mt2, npas4l, nrp1a, nsmfb, pdgfaa, pdgfbb, pdgfc, pdgfrb, pik3cg, plvapb, ptk2ba, ripor2, s1pr1, sack1ha,
sack1hb, sema3aa, sema3ab, sema3b, sema3c, sema3d, sema3e, sema4aa, sema4ab, sema4d, sema4e, sema4f, sema4gb, sema5a, sema5ba, sema6d, sema7a, shtn1, si:ch211-113g11.6, si:ch211-167j9.5, si:dkey-49n23.1, si:dkey-92i15.4, si:rp71-17i16.5, srpx2, stk39,
syk, tacr2, tdgf1, tek, tmem201, vegfaa, zgc:153759, znf703

Identifier: GO:0040017
Synonyms: up regulation of locomotion; up-regulation of locomotion; upregulation of locomotion
Parent terms: is a regulation of locomotion; is a positive regulation of biological process
Regulates: positively regulates locomotion
Child terms with annotated genes: positive regulation of chemotaxis (11); positive regulation of cell motility (79)
